Organism: Homo sapiens
Source: DSigDB
Evidence: text mining of abstracts

Genes named with it (131):
- ABCA1 (ATP binding cassette subfamily A member 1): PMID 23470533, 21430698, 20848491, 20399618, 22184128, 20056734
- ABCC2 (ATP binding cassette subfamily C member 2): PMID 21572388, 22207766, 24486136, 21427078, 22934787, 20565459
- ABO (ABO, alpha 1-3-N-acetylgalactosaminyltransferase and alpha 1-3-galactosyltransferase): PMID 21959216, 19618100, 24175192, 21623908, 24727336, 19862528
- ACE (angiotensin I converting enzyme): PMID 20172338, 22096769, 21069676, 22743729, 22728291, 23594830
- ACKR5 (atypical chemokine receptor 5): PMID 21623908, 19880819, 22895606, 21820512, 22200436, 22885734
- AFP (alpha fetoprotein): PMID 20098287, 22483499, 25032186, 25032186, 22410070
- AGT (angiotensinogen): PMID 20413672, 21622531, 20580688, 20580688, 23594830, 24718302
- ALB (albumin): PMID 24977292, 23191996, 21327908, 22660442, 21338460, 23735178
- APP (amyloid beta precursor protein): PMID 22158076, 23796228, 21157473, 23583290, 24341607, 24499793
- ATP1B1 (ATPase Na+/K+ transporting subunit beta 1): PMID 22745267, 20133166, 22788839, 23464591, 21527244, 20139366
- ATP8A2 (ATPase phospholipid transporting 8A2): PMID 20636411, 21200364, 22399088, 20346916, 23823655, 23146475
- AURKB (aurora kinase B): PMID 20647544, 23269193, 23632967, 20683390, 22371971
- BBS9 (Bardet-Biedl syndrome 9): PMID 22406653, 21680259, 20077100, 23264321, 20970416, 22767117
- BCL2 (BCL2 apoptosis regulator): PMID 20018304, 20452578, 20465949, 22132896, 21076890, 21620871
- BEST1 (bestrophin 1): PMID 22749896, 22483458, 21812917, 24145553, 23977072, 24824389
- BID (BH3 interacting domain death agonist): PMID 21158926, 21493098, 22249344, 20840481, 21466596, 20840480
- CASP3 (caspase 3): PMID 21293102, 20973789, 22749896, 22749896, 23821337, 20149694
- CD19 (CD19 molecule): PMID 22974354, 21175849, 24141651, 20098463, 24646330, 21440734
- CD34 (CD34 molecule): PMID 21883903, 20818441, 24602723, 22796535, 22343376
- CD4 (CD4 molecule): PMID 23166807, 20636411, 20214743, 22997983, 23489391, 22538449
- CD40LG (CD40 ligand): PMID 21747326, 20506525, 20624462, 22458586, 21437870, 23286399
- CD68 (CD68 molecule): PMID 20434353, 22658082, 20353468, 24165293, 21052884
- CD8A (CD8 subunit alpha): PMID 23489391, 22774994, 22380493, 22974789, 22749896, 25095503
- CDT1 (chromatin licensing and DNA replication factor 1): PMID 20629603, 21172435, 22422348, 22075549, 21698374, 22504573
- CSF2 (colony stimulating factor 2): PMID 21442484, 24666466, 22047959, 20159692, 24985179, 24836681
- CSF3 (colony stimulating factor 3): PMID 19877287, 20538288, 20595856, 22710143, 20694498, 20304219
- CSH1 (chorionic somatomammotropin hormone 1): PMID 21991497, 24602723, 20921936, 24911157, 24142471, 24002874
- CYCS (cytochrome c, somatic): PMID 20410216, 21233493, 21703318, 21964739, 23851337
- CYGB (cytoglobin): PMID 21528942, 23706030, 20818834, 20521216, 21168731, 21104927
- CYP2B6 (cytochrome P450 family 2 subfamily B member 6): PMID 21284698, 23250333, 23097010, 23195020, 22304537, 21048421
- CYP2C8 (cytochrome P450 family 2 subfamily C member 8): PMID 24655974, 24655974, 23296097, 21528942, 22028295, 21094797
- CYREN (cell cycle regulator of NHEJ): PMID 21112060, 22987908, 19862528, 20472980, 21559262, 21959523
- DDR2 (discoidin domain receptor tyrosine kinase 2): PMID 22386321, 23674603, 20649899, 23117946, 21602594, 23020072
- DECR1 (2,4-dienoyl-CoA reductase 1): PMID 22134066, 21159736, 22564430, 22568654, 20718735, 20951600
- DIANPH: PMID 21929644, 22099773, 23070391, 22916605, 22943190, 24826952
- DSC2 (desmocollin 2): PMID 21447390, 22361660, 20637847, 23134420, 23134420, 24838101
- EDN1 (endothelin 1): PMID 22404745, 21622531, 22365914, 23142694, 23142694, 20813025
- EFS (embryonal Fyn-associated substrate): PMID 19915626, 23000644, 24492043, 22677229, 20498648
- EGF (epidermal growth factor): PMID 23614749, 22796578, 22924518, 23380574, 22100870, 20629487
- EPHB2 (EPH receptor B2): PMID 23470533, 20202085, 21606250, 22371971, 21550286, 20718735
- FOXP3 (forkhead box P3): PMID 21804023, 24495112, 23839001, 20209637, 21883903, 21304439
- GYPE (glycophorin E (MNS blood group)): PMID 24341571, 21487055, 21572388, 21368751, 21980965, 20431509
- HBB (hemoglobin subunit beta): PMID 24656004, 20565376, 20592652, 22797715, 21168731, 20720518
- HLP (hyperkeratosis lenticularis perstans): PMID 21635144, 23459029, 22871995, 24024898, 20832577, 24526611
- HPD (4-hydroxyphenylpyruvate dioxygenase): PMID 20633557, 24092409, 24120418, 23406497, 21811607, 23730730
- ICAM1 (intercellular adhesion molecule 1): PMID 21623432, 23845694, 21227887, 20353468, 22822477, 22822477
- IFNA1 (interferon alpha 1): PMID 22821730, 24666466, 21256088, 24136923, 24342979, 22670785
- IFNG (interferon gamma): PMID 19755159, 21743376, 20128966, 24266973, 24472192, 20960084
- IGLL1 (immunoglobulin lambda like polypeptide 1): PMID 20110850, 24686426, 22882750, 23423268, 20386144, 21118736
- IGLL2P (immunoglobulin lambda like polypeptide 2, pseudogene): PMID 20972803, 20121745, 21242885, 24821146, 20526235, 24935296
- IGLL3P (immunoglobulin lambda like polypeptide 3, pseudogene): PMID 21620043, 22310592, 24655975, 21796700, 21052884, 23013949
- IL10 (interleukin 10): PMID 21945748, 23769045, 22954489, 22300400, 21195813, 24166529
- IL13 (interleukin 13): PMID 22023698, 21195813, 24255880, 19880819, 20357482, 22112437
- IL15 (interleukin 15): PMID 21279700, 21732766, 23218920, 20736080, 23286399
- IL2 (interleukin 2): PMID 23220162, 24028719, 24028719, 20233105, 22954489, 21640771
- IL27 (interleukin 27): PMID 21182091, 21818055, 22974463, 21094856, 22579702, 22922441
- IL2RA (interleukin 2 receptor subunit alpha): PMID 20477974, 20209637, 21304439, 22169312, 20595929, 22158517
- IL2RB (interleukin 2 receptor subunit beta): PMID 23018881, 20595929, 22123748, 20091551, 24456049, 20659283
- IL36G (interleukin 36 gamma): PMID 21182091, 22579702, 21540458, 22479554, 21518963
- IL4 (interleukin 4): PMID 23769045, 24926998, 20436715, 22748608, 20458432, 20357482
- IL5 (interleukin 5): PMID 22023698, 22112437, 24992357, 21420389, 22130237, 22487280
- IL6 (interleukin 6): PMID 22300400, 24468714, 24468714, 21691040, 20430366, 20430366
- INS (insulin): PMID 21486583, 20158440, 21720672, 19925464, 22283636, 23523788
- IRF6 (interferon regulatory factor 6): PMID 21255669, 24836681, 21420389, 22479554, 24624888
- JAK2 (Janus kinase 2): PMID 21227887, 19965585, 22971540, 19910577, 23958496, 23406906
- KRIT1 (KRIT1 ankyrin repeat containing): PMID 23823650, 20388639, 23115171, 22686291, 19880376, 19907416
- LDHA (lactate dehydrogenase A): PMID 21716189, 21297319, 21109259, 20458598, 23148215, 20430179
- LSS (lanosterol synthase): PMID 23813362, 21219401, 21743386, 21157401, 21068647
- MAPK3 (mitogen-activated protein kinase 3): PMID 23946500, 22184128, 20202085, 23707520, 22100870, 22058159
- MCL1 (MCL1 apoptosis regulator, BCL2 family member): PMID 24582967, 22796578, 22450585, 21168663, 20399168
- MMVP1 (myxomatous mitral valve prolapse 1): PMID 23583290, 23376809, 21354304, 20605778, 21863293
- MPO (myeloperoxidase): PMID 21196830, 22399088, 20637451, 21447327, 22487058, 21903138
- MTOR (mechanistic target of rapamycin kinase): PMID 23165654, 23696253, 23769088, 21785038, 22129761, 22752451
- MTR (5-methyltetrahydrofolate-homocysteine methyltransferase): PMID 23166807, 22966460, 21718344, 23014771, 22579702, 23301792
- MTX1 (metaxin 1): PMID 20825574, 22750996, 23341183, 20552247, 24566710, 24162612
- NEK3 (NIMA related kinase 3): PMID 21310938, 21310938, 21310938, 23142694, 23867624, 23867624
- NELFCD (negative elongation factor complex member C/D): PMID 22848688, 23166807, 22954489, 24495112, 20169301, 23274966
- NFATC1 (nuclear factor of activated T cells 1): PMID 24052639, 23000414, 23000414, 21514407, 21437870, 20554534
- NFATC2 (nuclear factor of activated T cells 2): PMID 21423799, 22687422, 24136923, 21514407, 22992618, 23762456
- NFATC4 (nuclear factor of activated T cells 4): PMID 22234350, 19682688, 22686291, 23386250, 21514407, 25020553
- NFKBIL1 (NFKB inhibitor like 1): PMID 23149872, 23149872, 22240838, 22240838, 20519340, 22902721
- NGF (nerve growth factor): PMID 20644265, 22748506, 22382656, 20407268, 23825664, 21252260
- NONO (non-POU domain containing octamer binding): PMID 23224428, 23974147, 22349148, 22349148, 22760260, 22782589
- NR3C2 (nuclear receptor subfamily 3 group C member 2): PMID 22300400, 24899907, 21239962, 23357789, 20590696
- NUP214 (nucleoporin 214): PMID 21445930, 24606676, 23879408, 23566442, 21624207, 21191361
- OPTN (optineurin): PMID 20477974, 23910910, 22895606, 24512536, 22885734, 21282993
- PHETA1 (PH domain containing endocytic trafficking adaptor 1): PMID 23053074, 24141856, 24141856, 24141856, 23075084, 23406906
- PLXNA3 (plexin A3): PMID 21912349, 21528942, 21856247, 24022534, 24784360, 23896555
- PNPLA3 (patatin like domain 3, 1-acylglycerol-3-phosphate O-acyltransferase): PMID 21304827, 22200436, 23028933, 21988494, 23985723, 23160140
- POLD4 (DNA polymerase delta 4, accessory subunit): PMID 21288594, 22019622, 24596247, 22203681, 21550286, 22917533
- POMC (proopiomelanocortin): PMID 22916611, 23832471, 23813556, 23449768, 22955021
- POR (cytochrome p450 oxidoreductase): PMID 24089076, 23097010, 23894093, 24465960, 21770725, 24658827
- PPARG (peroxisome proliferator activated receptor gamma): PMID 23032068, 21945104, 22974463, 23762423, 24052639, 22569928
- PPIA (peptidylprolyl isomerase A): PMID 23873414, 22065628, 22546085, 24566223, 25056698, 21163525
- PPIG (peptidylprolyl isomerase G): PMID 21507867, 21883747, 24462213, 20172323, 23252948, 23991193
- PPP1R2 (protein phosphatase 1 regulatory inhibitor subunit 2): PMID 22205230, 19626032, 22673490, 21406393, 23382378, 22564430
- PPP3R1 (protein phosphatase 3 regulatory subunit B, alpha): PMID 23063697, 22814600, 19880376, 20880842, 25035868
- PPT1 (palmitoyl-protein thioesterase 1): PMID 20302583, 19818345, 23902969, 21251097, 21252260
- PRDX2 (peroxiredoxin 2): PMID 20949081, 23800841, 24628911, 21182091, 21182091, 23576755
- PRRT2 (proline rich transmembrane protein 2): PMID 21383022, 21142580, 23744075, 23376809, 20718735
- PSC (Cholangitis, primary sclerosing): PMID 24634351, 22643194, 23333218, 25021645, 21691116
- PTH (parathyroid hormone): PMID 22469633, 21084046, 20562737, 21486615, 20883540, 20883540
- RAPGEF5 (Rap guanine nucleotide exchange factor 5): PMID 19686443, 21051751, 22282478, 22694120, 20597926, 24164824
- RHO (rhodopsin): PMID 20434440, 23032068, 20164461, 21934553, 24052639, 23548110
- RNASEH2A (ribonuclease H2 subunit A): PMID 21304827, 20438729, 20506525, 22686291, 23269193, 22019622
- RYR1 (ryanodine receptor 1): PMID 24303040, 21860784, 20451249, 20388639, 20388639, 22386321
- S100A6 (S100 calcium binding protein A6): PMID 21696031, 21289594, 24491040, 23222893, 22359900
- SAA1 (serum amyloid A1): PMID 24028719, 22479166, 24602723, 24931461, 23134851
- SCD (stearoyl-CoA desaturase): PMID 24222631, 24303040, 24330821, 20880842, 20164380
- SELE (selectin E): PMID 21623432, 20353468, 22822477, 21270767, 24263023, 23952051
- SERPINB2 (serpin family B member 2): PMID 21070757, 21070757, 23825664, 23825664, 23142694
- SLC25A20 (solute carrier family 25 member 20): PMID 21941688, 18471936, 19862562, 21517673, 20121702, 22184128
- SLC52A2 (solute carrier family 52 member 2): PMID 21331500, 23095803, 23095803, 22108237, 20416375, 20970601
- SLC7A1 (solute carrier family 7 member 1): PMID 24502894, 24987695, 24548402, 22134066, 24101297, 22172876
- SMAD2 (SMAD family member 2): PMID 22540338, 24512120, 22495293, 21518963, 20826153
- SPARC (secreted protein acidic and cysteine rich): PMID 23791076, 22435660, 24987545, 22803008, 19642865
- SRL (sarcalumenin): PMID 22629148, 20946188, 21440749, 23415313, 24497939, 24935296
- STAT3 (signal transducer and activator of transcription 3): PMID 22922441, 21518963, 20671192, 23958496, 23406906
- TAOK1 (TAO kinase 1): PMID 23140765, 21617754, 22885734, 22019622, 22431705, 21865292
- TCF7L2 (transcription factor 7 like 2): PMID 21857094, 21857094, 23041303, 23041303, 22569928
- THM (thymoma): PMID 20514937, 21860784, 23380223, 23380223, 23438567, 20472980
- TLR2 (toll like receptor 2): PMID 21094860, 21094860, 22672741, 24014133, 21420389, 23894100
- TLR4 (toll like receptor 4): PMID 22672741, 22672741, 22611159, 24014133, 24820765, 21070333
- TNF (tumor necrosis factor): PMID 21172435, 21220920, 23032068, 23264562, 22132896, 22521968
- TP53 (tumor protein p53): PMID 21399973, 23038197, 23233735, 21406393, 23097306, 22467351
- TRAPPC9 (trafficking protein particle complex subunit 9): PMID 22322015, 22428934, 22445458, 23553288, 20642691, 20642691
- TSC1 (TSC complex subunit 1): PMID 21399973, 23289868, 19919613, 21692771, 21692771, 21865292
- USO1 (USO1 vesicle transport factor): PMID 20383212, 20661230, 23503532, 20818441, 22750996, 22787181
- VDR (vitamin D receptor): PMID 23375298, 21486615, 21691056, 21691056, 22129188, 20302596
- VEGFA (vascular endothelial growth factor A): PMID 23192572, 21138364, 19912591, 23369362, 20162714, 24395434
- VIPR1 (vasoactive intestinal peptide receptor 1): PMID 20678096, 24127469, 23703374, 24278069, 22813359, 22805051

Compound: tacrolimus
